Organism: Mus musculus
Source: miEAA, GO Annotations indirect mature

microRNAs (29):
mmu-miR-298-5p, mmu-miR-1197-3p, mmu-miR-19b-3p, mmu-miR-494-3p, mmu-miR-410-3p, mmu-miR-3069-3p, mmu-miR-223-3p, mmu-miR-24-3p, mmu-miR-490-5p, mmu-miR-467f, mmu-miR-362-5p, mmu-miR-344d-3p, mmu-miR-709, mmu-miR-1929-5p, mmu-miR-1936, mmu-miR-3089-5p, mmu-miR-344-3p, mmu-miR-297a-5p, mmu-miR-181a-5p, mmu-miR-3572-3p, mmu-miR-466f-3p, mmu-miR-344e-3p, mmu-miR-344c-3p, mmu-miR-3095-3p, mmu-miR-9-5p,
mmu-miR-669f-3p, mmu-miR-1195, mmu-miR-301b-3p, mmu-miR-26a-5p

microRNA set: spermatid nucleus differentiation (GO:0007289)
